Organism: Schizosaccharomyces pombe
Source: Gene Ontology annotations
Aspect: biological process
Evidence codes: IMP mutant phenotype

Genes annotated directly (1):
- apq12: involved in, IMP PMID:32502403

Further genes annotated to more specific terms (1):
imp1

GO term: mitotic nuclear membrane disassembly
The mitotic cell cycle process in which the controlled partial or complete breakdown of the nuclear membranes during occurs during mitosis.
Identifier: GO:0007077
Synonyms: mitotic nuclear envelope breakdown
Parent terms: is a nuclear membrane disassembly; is a mitotic cell cycle process
Child terms with annotated genes: mitotic nuclear pore complex disassembly (1)
